Organism: Homo sapiens
Source: DisGeNET, all sources
Class: Disease or Syndrome

Score 0.3 or more (4):
- TNF (tumor necrosis factor)
- IL1A (interleukin 1 alpha)
- IL1B (interleukin 1 beta)
- IL6 (interleukin 6)

Score below 0.1, mostly text-mined (2):
- MSTN (myostatin)
- WAS (WASP actin nucleation promoting factor)

Disease: HIV Wasting Syndrome
UMLS: C0343755
